Adenosine deaminase deficiency
Homo sapiens, Enrichr library Rare Diseases GeneRIF ARCHS4 Predictions

Set type: genes associated with a disease
Resource: https://www.ncbi.nlm.nih.gov/gene/about-generif

Genes (200):
ANTXR2, SLAMF7, TRIP10, RP11-295K3.1, IRF5, MMP14, SLC16A3, GPR84, IRAK2, NINJ1, PTGS2, CHPF2, PTPN1, PLAUR, CTSD, CH507-9B2.1, CAPG, CST3, CDKN1A, PSAP, LAMP1, BCL3, PML, TNFSF9, MICALL1,
GSTO1, FAM20C, PLP2, FOLR2, HM13, VIM, SERPINB8, PLAU, PPIF, RAB35, EMP3, OASL, CLCF1, IL1RN, LACTB, MVP, ISG15, SPSB1, LILRB2, CXCL3, ENG, NFKBIE, SERPINB2, CTSB, HEXB,
WDR1, DRAP1, IL27, TUBB6, ARPC1B, SLC15A3, NPC2, MAP2K3, CD44, TNIP1, DHX58, EMILIN2, IL10, DUSP5, IL15RA, CCR5, LILRB4, PXDC1, CD274, SIGLEC1, FTL, FCGRT, CHMP4B, TRAF1, ECM1,
NIBAN2, ARHGAP31, EHD4, LGMN, CYP1B1, CSF3, RNASE1, S100A4, TRIM25, LMNA, PALM2AKAP2, FFAR3, SQOR, LGALS1, MMP9, METRNL, GPX1, AMPD3, ANXA5, CCRL2, LILRB5, FKBP1A, FOSL1, ITGB1, SOCS1,
PVR, TMED9, TNFRSF1B, RAB7B, CTSA, TMBIM1, NIPAL4, TICAM1, FTH1, TOM1, SLC39A13, CD40, ITGA3, NFKB2, TPRA1, CAPN2, S100A11, MGAT1, CTSL, CCL3L3, TNF, ACOD1, NEK6, SLC2A6, FPGS,
CCL3, BATF, MYDGF, TBC1D2, FLVCR2, IFI30, OGFR, GPR132, MOB3C, GRN, IFI35, TPM4, NFKB1, ZC3H12A, MMP19, LILRB1, IER3, MSC, RHOC, MYO9B, RNH1, PIM3, SOCS3, EHD1, STAB1,
IL1B, ADORA2A, RELB, EPOP, SEMA6B, SLC43A3, PDCD1LG2, TSPAN4, PHLDA2, TMEM51, RNF19B, ACP5, PLIN3, KCNN4, C1QA, LY96, PTX3, PPP1R18, TSPO, C1QC, ACTN1, CEBPB, DRAM1, LHFPL2, TNFAIP2,
SLAMF1, PFKFB3, RAB5C, CTSZ, GSDME, CD68, CD80, MAN2B1, TNFRSF12A, INSIG1, ADAM9, GRAMD1A, SRC, SLCO4A1, PILRA, GM2A, TNIP3, NEURL3, ATP13A3, MAPKAPK2, ICAM1, MYOF, RASL11A, IRF7, ABCD1
